Organism: Caenorhabditis elegans
Source: Alliance of Genome Resources disease annotations
Evidence codes: IEA electronic annotation

Associated genes (1):
- trp-1 (Transient receptor ion channel domain-containing protein;Transient-receptor-potential-like protein): implicated via orthology, IEA based on TRPC3 (Hsa)

Disease: cerebellar ataxia type 41
An autosomal dominant cerebellar ataxia that has material basis in heterozygous mutation in the TRPC3 gene on chromosome 4q27.
Identifier: DOID:0111744
Synonyms: SCA41; spinocerebellar ataxia 41; SPINOCEREBELLAR ATAXIA TYPE 41; TRPC3-RELATED CONDITION
Parent terms: is a autosomal dominant cerebellar ataxia
